# Joubert Syndrome 16

Organism: Rattus norvegicus
Source: Alliance of Genome Resources disease annotations
Evidence codes: IEA electronic annotation

A Joubert syndrome characterized by molar tooth sign on brain imaging, oculomotor apraxia, variable coloboma, and rare kidney involvement that has material basis in homozygous mutation in the TMEM138 gene on chromosome 11q.

Associated genes (1):
- Tmem138 (transmembrane protein 138): implicated via orthology, IEA based on TMEM138 (Hsa)

Identifier: DOID:0110985
Synonyms: JBTS16; TMEM138-RELATED CONDITION
Parent terms: is a Joubert syndrome
